Organism: Homo sapiens
Source: miEAA, NPInter mature

microRNAs (79):
hsa-miR-1178-3p, hsa-miR-1225-3p, hsa-miR-1226-3p, hsa-miR-1228-3p, hsa-miR-125b-5p, hsa-miR-128-3p, hsa-miR-1302, hsa-miR-130a-3p, hsa-miR-130b-3p, hsa-miR-132-3p, hsa-miR-136-3p, hsa-miR-148a-3p, hsa-miR-148b-3p, hsa-miR-150-3p, hsa-miR-152-3p, hsa-miR-16-2-3p, hsa-miR-1911-3p, hsa-miR-193b-3p, hsa-miR-195-3p, hsa-miR-208a-3p, hsa-miR-208b-3p, hsa-miR-21-3p, hsa-miR-2114-3p, hsa-miR-212-3p, hsa-miR-216a-3p,
hsa-miR-22-3p, hsa-miR-224-3p, hsa-miR-26a-1-3p, hsa-miR-26a-2-3p, hsa-miR-27a-3p, hsa-miR-27b-3p, hsa-miR-301a-3p, hsa-miR-301b-3p, hsa-miR-30a-3p, hsa-miR-30b-3p, hsa-miR-30d-3p, hsa-miR-30e-3p, hsa-miR-3115, hsa-miR-3126-3p, hsa-miR-3148, hsa-miR-3157-5p, hsa-miR-3163, hsa-miR-3192-5p, hsa-miR-3202, hsa-miR-326, hsa-miR-330-3p, hsa-miR-331-3p, hsa-miR-340-3p, hsa-miR-342-3p, hsa-miR-346,
hsa-miR-3666, hsa-miR-367-3p, hsa-miR-3681-3p, hsa-miR-373-3p, hsa-miR-377-3p, hsa-miR-379-3p, hsa-miR-409-3p, hsa-miR-4288, hsa-miR-4295, hsa-miR-454-3p, hsa-miR-499a-3p, hsa-miR-500a-3p, hsa-miR-512-3p, hsa-miR-516b-3p, hsa-miR-517-5p, hsa-miR-522-3p, hsa-miR-548c-3p, hsa-miR-548d-3p, hsa-miR-561-3p, hsa-miR-577, hsa-miR-585-3p, hsa-miR-630, hsa-miR-632, hsa-miR-634, hsa-miR-654-3p,
hsa-miR-660-5p, hsa-miR-744-3p, hsa-miR-888-3p, hsa-miR-942-5p

microRNA set: NRARP
